PMC3070849__F1
Homo sapiens, Harmonizome dataset PFOCR Pathway Figure Associations 2024

Emergence of the PI3-kinase pathway as a central modulator of normal and aberrant B cell differentiation (Pathway Figure Optical Character Recognition, )

Study: PMC3070849
Link: https://pfocr.wikipathways.org/figures/PMC3070849__F1.html
Set type: pathway
Association: protein-pathway associations extracted from figures in published literature
Measurement: association by literature curation

Genes (13):
- AICDA (activation induced cytidine deaminase)
- BLNK (B cell linker)
- BTK (Bruton tyrosine kinase)
- CD19 (CD19 molecule)
- FOXO1 (forkhead box O1)
- IRF4 (interferon regulatory factor 4)
- IRF8 (interferon regulatory factor 8)
- JAK1 (Janus kinase 1)
- PDK1 (pyruvate dehydrogenase kinase 1)
- PI3 (peptidase inhibitor 3)
- PREB (prolactin regulatory element binding)
- PTEN (phosphatase and tensin homolog)
- SYK (spleen associated tyrosine kinase)
